GO term: magnesium ion homeostasis
Species: Danio rerio
Database: Gene Ontology annotations
Description: Any process involved in the maintenance of an internal steady state of magnesium ions within an organism or cell.
Identifier: GO:0010960
Parent terms: is a monoatomic cation homeostasis; is a inorganic ion homeostasis
Aspect: biological process
Evidence codes: IBA biological aspect of ancestor; IEA electronic annotation; IMP mutant phenotype

Genes annotated directly (6):
- arl15b (ARF like GTPase 15b): acts upstream of or within, IMP PMID:29093028
- cnnm1 (cyclin and CBS domain divalent metal cation transport mediator 1): involved in, IEA; IBA
- cnnm2b (cyclin and CBS domain divalent metal cation transport mediator 2b): acts upstream of or within, IMP PMID:24699222 | involved in, IEA; IBA
- cnnm4a (cyclin and CBS domain divalent metal cation transport mediator 4a): involved in, IEA
- cnnm4b (cyclin and CBS domain divalent metal cation transport mediator 4b): involved in, IEA; IBA
- slc41a1 (solute carrier family 41 member 1): acts upstream of or within, IMP PMID:30417250
